# ERF4 binding targets

Organism: Arabidopsis thaliana
Source: Plant Cistrome DAP-seq (O'Malley et al. 2016)
Assay: DAP-seq on native, methylated leaf genomic DNA
Peaks: 5845
Target rule: peak summit from 1,000 bp upstream to 200 bp downstream of the gene start

Genes with a peak near their start (2341):
2-Cys Prx B, AAE14, AAE5, AAK6, AAP8, AAT, ABAP1, ABCB12, ABCB2, ABCB20, ABCB29, ABCB3, ABCG12, ABCG25, ABCG31, ABCG32, ABCG4, ABCG8, ABCI11, ABCI7, ABI5, ABO5, ABR1, ACBP3, ACBP5,
ACD11, ACI1, ACLA-3, ACR11, ACX2, ADNT1, ADR1-L2, ADS2, ADT2, AE7, AFH14, AGL23, AGL30, AGL62, AGL93, AGL96, AGO1, AGO3, AGO5, AGP20, AGP23, AGP7, AGT2, AHG2, AK-LYS1,
AKINBETA1, AKN2, AKR2, AKR4C11, AlaAT1, ALF4, ALG3, ALKBH2, ALN, ALS3, AMP1, AMT1;1, AMT1;3, AN, ANT1, AOX1A, AP1, APC8, APE1, APG10, APK2A, APK4, APPR6, AR401, ARA4,
ARF6, ARFD1A, ARI8, ARIA, ARL1, ARP6, ARPC3, ARR6, ASA1, ASA2, ASG3, ASHR2, ASP1, AT-IE, AT1G01180, AT1G01250, AT1G01453, AT1G01570, AT1G01725, AT1G01730, AT1G01760, AT1G01810, AT1G01870, AT1G01910, AT1G01920,
AT1G01930, AT1G01940, AT1G02060, AT1G02150, AT1G02160, AT1G02330, AT1G02350, AT1G02370, AT1G02540, AT1G02550, AT1G02710, AT1G02890, AT1G02960, AT1G02965, AT1G03150, AT1G03280, AT1G03540, AT1G03560, AT1G03687, AT1G03810, AT1G03940, AT1G04420, AT1G04445, AT1G04590, AT1G04770,
AT1G04778, AT1G04810, AT1G04930, AT1G04945, AT1G05080, AT1G05780, AT1G05805, AT1G05925, AT1G05930, AT1G06002, AT1G06030, AT1G06380, AT1G06840, AT1G06880, AT1G06960, AT1G07070, AT1G07476, AT1G07500, AT1G07820, AT1G07901, AT1G08210, AT1G08270, AT1G08280, AT1G08710, AT1G09730,
AT1G10310, AT1G10320, AT1G10330, AT1G10770, AT1G10980, AT1G11220, AT1G11380, AT1G11540, AT1G11630, AT1G11640, AT1G11660, AT1G11740, AT1G11930, AT1G11940, AT1G12000, AT1G12030, AT1G12500, AT1G12800, AT1G13350, AT1G13380, AT1G13390, AT1G13610, AT1G13820, AT1G13910, AT1G14205,
AT1G14225, AT1G14345, AT1G14470, AT1G14686, AT1G14780, AT1G14810, AT1G15140, AT1G15150, AT1G15165, AT1G15170, AT1G15230, AT1G15240, AT1G15400, AT1G15530, AT1G15540, AT1G15810, AT1G15825, AT1G15830, AT1G15900, AT1G15930, AT1G15970, AT1G16260, AT1G16270, AT1G16290, AT1G16310,
AT1G16445, AT1G16650, AT1G17350, AT1G17520, AT1G17640, AT1G18270, AT1G18540, AT1G18560, AT1G18680, AT1G18830, AT1G18940, AT1G19020, AT1G19025, AT1G19140, AT1G19210, AT1G19230, AT1G19240, AT1G19460, AT1G19470, AT1G19490, AT1G19650, AT1G19680, AT1G19960, AT1G19970, AT1G19980,
AT1G20065, AT1G20100, AT1G20110, AT1G20290, AT1G20310, AT1G20370, AT1G20515, AT1G20910, AT1G21070, AT1G21327, AT1G21350, AT1G21500, AT1G21520, AT1G21680, AT1G21770, AT1G23037, AT1G23220, AT1G23390, AT1G23590, AT1G23750, AT1G24310, AT1G24350, AT1G25530, AT1G26100, AT1G27050,
AT1G27060, AT1G27090, AT1G27135, AT1G27150, AT1G27590, AT1G27880, AT1G27990, AT1G28140, AT1G28540, AT1G29030, AT1G29250, AT1G29290, AT1G29760, AT1G29950, AT1G29951, AT1G29952, AT1G30130, AT1G30730, AT1G30800, AT1G30820, AT1G31835, AT1G31840, AT1G31870, AT1G32172, AT1G32420,
AT1G32530, AT1G32570, AT1G32690, AT1G32950, AT1G33100, AT1G33110, AT1G33250, AT1G33290, AT1G33330, AT1G33415, AT1G33840, AT1G34010, AT1G34020, AT1G34150, AT1G34315, AT1G34580, AT1G34630, AT1G36070, AT1G36150, AT1G36980, AT1G42430, AT1G42480, AT1G44125, AT1G44224, AT1G44770,
AT1G44780, AT1G44920, AT1G44960, AT1G45100, AT1G45110, AT1G47271, AT1G47310, AT1G47497, AT1G47900, AT1G48200, AT1G48210, AT1G48570, AT1G48750, AT1G48870, AT1G49170, AT1G49870, AT1G49980, AT1G50270, AT1G50510, AT1G50910, AT1G50920, AT1G51310, AT1G51370, AT1G51405, AT1G51550,
AT1G51580, AT1G51990, AT1G52220, AT1G52325, AT1G52390, AT1G52750, AT1G53080, AT1G53325, AT1G53330, AT1G53760, AT1G53780, AT1G53785, AT1G54120, AT1G54215, AT1G54680, AT1G54930, AT1G55030, AT1G55240, AT1G55880, AT1G55890, AT1G55930, AT1G55950, AT1G56060, AT1G56140, AT1G56180,
AT1G57660, AT1G57770, AT1G57860, AT1G59710, AT1G60380, AT1G61770, AT1G61920, AT1G62150, AT1G62160, AT1G62422, AT1G62730, AT1G62790, AT1G62970, AT1G63300, AT1G63980, AT1G64107, AT1G64120, AT1G64130, AT1G64450, AT1G64618, AT1G64620, AT1G65020, AT1G65030, AT1G65070, AT1G65080,
AT1G65230, AT1G65240, AT1G65950, AT1G66130, AT1G66820, AT1G66890, AT1G66900, AT1G67470, AT1G67785, AT1G67792, AT1G68200, AT1G68238, AT1G68300, AT1G68500, AT1G69000, AT1G69587, AT1G69900, AT1G70150, AT1G70581, AT1G70650, AT1G71140, AT1G71180, AT1G71280, AT1G71290, AT1G71370,
AT1G71691, AT1G71730, AT1G71740, AT1G71850, AT1G72020, AT1G72030, AT1G72160, AT1G72170, AT1G72270, AT1G72530, AT1G72790, AT1G72855, AT1G72900, AT1G73050, AT1G73110, AT1G73320, AT1G73550, AT1G73560, AT1G73570, AT1G73750, AT1G73875, AT1G74060, AT1G74240, AT1G74330, AT1G74410,
AT1G74545, AT1G74780, AT1G74929, AT1G75000, AT1G75200, AT1G75210, AT1G75335, AT1G75360, AT1G75890, AT1G76250, AT1G76720, AT1G76840, AT1G76880, AT1G76920, AT1G77122, AT1G77370, AT1G77420, AT1G77480, AT1G77550, AT1G77570, AT1G77730, AT1G78265, AT1G78400, AT1G78760, AT1G78910,
AT1G78990, AT1G79020, AT1G79070, AT1G79075, AT1G79210, AT1G79220, AT1G79520, AT1G79660, AT1G79870, AT1G79915, AT1G80060, AT1G80140, AT1G80230, AT1G80325, AT1G80470, AT1G80540, AT1G80720, AT1G80831, AT1G80960, AT2G01023, AT2G01220, AT2G01410, AT2G01422, AT2G01480, AT2G01720,
AT2G01810, AT2G01920, AT2G02061, AT2G02370, AT2G02400, AT2G02410, AT2G02570, AT2G02970, AT2G03250, AT2G04090, AT2G04100, AT2G04230, AT2G04235, AT2G04390, AT2G04790, AT2G05812, AT2G06000, AT2G08986, AT2G11890, AT2G13422, AT2G13440, AT2G14710, AT2G15440, AT2G15580, AT2G15610,
AT2G15630, AT2G16190, AT2G16200, AT2G16510, AT2G16710, AT2G17020, AT2G17030, AT2G17033, AT2G17350, AT2G17360, AT2G17442, AT2G17630, AT2G17670, AT2G17850, AT2G18200, AT2G18400, AT2G18410, AT2G18900, AT2G19180, AT2G19572, AT2G19630, AT2G20210, AT2G20330, AT2G20360, AT2G20920,
AT2G21130, AT2G21195, AT2G21237, AT2G21290, AT2G21385, AT2G21690, AT2G21700, AT2G21780, AT2G22270, AT2G22530, AT2G23070, AT2G23100, AT2G23110, AT2G23348, AT2G23390, AT2G23540, AT2G23672, AT2G24060, AT2G24395, AT2G24410, AT2G24513, AT2G25560, AT2G25760, AT2G25800, AT2G26840,
AT2G27290, AT2G27480, AT2G28460, AT2G28600, AT2G28790, AT2G28920, AT2G29770, AT2G29810, AT2G30000, AT2G30300, AT2G30320, AT2G30550, AT2G30560, AT2G30985, AT2G31018, AT2G31410, AT2G31920, AT2G32170, AT2G32415, AT2G32600, AT2G32630, AT2G33006, AT2G33010, AT2G33180, AT2G33550,
AT2G33793, AT2G33847, AT2G34100, AT2G34530, AT2G34580, AT2G34585, AT2G34740, AT2G34970, AT2G35040, AT2G35050, AT2G35075, AT2G35410, AT2G35450, AT2G35460, AT2G35540, AT2G35580, AT2G35920, AT2G36130, AT2G36200, AT2G36320, AT2G36480, AT2G36670, AT2G36770, AT2G36950, AT2G37310,
AT2G37320, AT2G37362, AT2G37585, AT2G37730, AT2G37980, AT2G38100, AT2G38330, AT2G38480, AT2G39020, AT2G39280, AT2G39520, AT2G39630, AT2G39640, AT2G40010, AT2G40020, AT2G40050, AT2G40450, AT2G40760, AT2G40765, AT2G40820, AT2G41120, AT2G41130, AT2G41225, AT2G41231, AT2G41400,
AT2G41640, AT2G41760, AT2G41905, AT2G42020, AT2G42080, AT2G42230, AT2G42240, AT2G42650, AT2G42670, AT2G42720, AT2G42770, AT2G42780, AT2G43110, AT2G43137, AT2G43140, AT2G43235, AT2G43370, AT2G43460, AT2G43540, AT2G43550, AT2G43770, AT2G43780, AT2G44060, AT2G44130, AT2G44195,
AT2G44255, AT2G44370, AT2G44630, AT2G44640, AT2G44730, AT2G44860, AT2G44870, AT2G45161, AT2G45315, AT2G45460, AT2G45620, AT2G45685, AT2G45920, AT2G46220, AT2G46250, AT2G46290, AT2G46308, AT2G46900, AT2G46915, AT2G46930, AT2G47020, AT2G47250, AT2G47360, AT2G47370, AT2G47380,
AT2G47530, AT2G47830, AT2G47844, AT2G47850, AT2G47870, AT2G47960, AT2G48075, AT2G48080, AT3G01060, AT3G01085, AT3G01360, AT3G01472, AT3G01520, AT3G01620, AT3G01630, AT3G01705, AT3G01720, AT3G01820, AT3G01830, AT3G01850, AT3G01860, AT3G01920, AT3G01960, AT3G02080, AT3G02420,
AT3G02430, AT3G02645, AT3G02650, AT3G02740, AT3G02760, AT3G02790, AT3G02930, AT3G03130, AT3G03150, AT3G03160, AT3G03180, AT3G03270, AT3G03290, AT3G03370, AT3G03456, AT3G03610, AT3G03890, AT3G03920, AT3G04350, AT3G04490, AT3G04500, AT3G04525, AT3G04650, AT3G05250, AT3G05540,
AT3G05545, AT3G05570, AT3G05620, AT3G05741, AT3G05746, AT3G05937, AT3G05990, AT3G06142, AT3G06160, AT3G06390, AT3G06545, AT3G06570, AT3G06962, AT3G07250, AT3G07340, AT3G07440, AT3G07460, AT3G07620, AT3G07910, AT3G08530, AT3G08630, AT3G08640, AT3G08880, AT3G09060, AT3G09410,
AT3G09430, AT3G09550, AT3G09570, AT3G09585, AT3G09630, AT3G09670, AT3G09735, AT3G09980, AT3G10030, AT3G10060, AT3G10130, AT3G10526, AT3G10530, AT3G10680, AT3G10986, AT3G11450, AT3G11460, AT3G11591, AT3G11640, AT3G12260, AT3G12502, AT3G12870, AT3G12880, AT3G13030, AT3G13225,
AT3G13280, AT3G13500, AT3G13740, AT3G13780, AT3G13800, AT3G13882, AT3G14075, AT3G14120, AT3G14172, AT3G14390, AT3G14480, AT3G14670, AT3G14740, AT3G14880, AT3G15010, AT3G15055, AT3G15200, AT3G15250, AT3G15251, AT3G15290, AT3G15780, AT3G15920, AT3G15930, AT3G16300, AT3G16990,
AT3G17152, AT3G17720, AT3G18190, AT3G18230, AT3G18310, AT3G18362, AT3G18410, AT3G19360, AT3G19400, AT3G19500, AT3G19508, AT3G19520, AT3G19630, AT3G19895, AT3G20460, AT3G20820, AT3G21140, AT3G21215, AT3G21290, AT3G21660, AT3G21690, AT3G21755, AT3G21781, AT3G22070, AT3G22410,
AT3G22670, AT3G22980, AT3G23460, AT3G23600, AT3G23750, AT3G23940, AT3G24040, AT3G24068, AT3G24506, AT3G24508, AT3G24542, AT3G24600, AT3G24860, AT3G25060, AT3G25580, AT3G25660, AT3G25790, AT3G25805, AT3G26130, AT3G26147, AT3G26580, AT3G26610, AT3G26700, AT3G26720, AT3G26920,
AT3G26990, AT3G27120, AT3G27180, AT3G27330, AT3G27340, AT3G27416, AT3G27420, AT3G28200, AT3G28330, AT3G28950, AT3G29300, AT3G29305, AT3G29310, AT3G29330, AT3G29644, AT3G32036, AT3G41761, AT3G42660, AT3G44400, AT3G44830, AT3G44950, AT3G45310, AT3G45740, AT3G45770, AT3G45880,
AT3G46080, AT3G46800, AT3G47030, AT3G47830, AT3G47890, AT3G48425, AT3G48490, AT3G48600, AT3G48800, AT3G48810, AT3G49080, AT3G49100, AT3G49200, AT3G49490, AT3G49560, AT3G49820, AT3G50140, AT3G50270, AT3G50430, AT3G50790, AT3G50895, AT3G50910, AT3G51110, AT3G51190, AT3G51200,
AT3G51210, AT3G51560, AT3G51570, AT3G51890, AT3G51980, AT3G51990, AT3G52105, AT3G52130, AT3G52260, AT3G52470, AT3G52480, AT3G52730, AT3G52765, AT3G52860, AT3G52960, AT3G53430, AT3G53440, AT3G53600, AT3G54100, AT3G54200, AT3G54510, AT3G54625, AT3G54630, AT3G55580, AT3G55600,
AT3G55680, AT3G55690, AT3G55780, AT3G56120, AT3G56200, AT3G56810, AT3G56830, AT3G56840, AT3G56870, AT3G57210, AT3G57220, AT3G57570, AT3G57700, AT3G58110, AT3G58140, AT3G58440, AT3G58450, AT3G58470, AT3G58480, AT3G58600, AT3G58610, AT3G58660, AT3G58760, AT3G58795, AT3G59068,
AT3G59300, AT3G59470, AT3G59630, AT3G59640, AT3G59890, AT3G59980, AT3G60200, AT3G60260, AT3G60270, AT3G60410, AT3G60480, AT3G60897, AT3G61010, AT3G61240, AT3G61560, AT3G61670, AT3G61680, AT3G61790, AT3G61800, AT3G61810, AT3G61825, AT3G61930, AT3G62000, AT3G62200, AT3G62360,
AT3G62370, AT3G62620, AT3G62710, AT3G62810, AT3G62950, AT3G63020, AT3G63400, AT4G00040, AT4G00130, AT4G00342, AT4G00840, AT4G00905, AT4G01040, AT4G01328, AT4G01400, AT4G01410, AT4G02160, AT4G02370, AT4G02725, AT4G02760, AT4G02820, AT4G02940, AT4G03100, AT4G03460, AT4G03480,
AT4G04790, AT4G04925, AT4G05090, AT4G07950, AT4G08580, AT4G08867, AT4G08960, AT4G09160, AT4G09580, AT4G09630, AT4G09649, AT4G09810, AT4G10030, AT4G10730, AT4G10740, AT4G10750, AT4G10950, AT4G11270, AT4G11450, AT4G11655, AT4G11790, AT4G11870, AT4G12060, AT4G13010, AT4G13500,
AT4G13630, AT4G13710, AT4G13720, AT4G13820, AT4G14190, AT4G14226, AT4G14230, AT4G14240, AT4G14260, AT4G14270, AT4G14820, AT4G14900, AT4G14920, AT4G15030, AT4G15260, AT4G15640, AT4G15650, AT4G15810, AT4G15820, AT4G15885, AT4G15890, AT4G16040, AT4G16240, AT4G16630, AT4G16748,
AT4G17453, AT4G17540, AT4G17760, AT4G18460, AT4G18465, AT4G19010, AT4G19130, AT4G19140, AT4G19150, AT4G19400, AT4G19900, AT4G19940, AT4G20030, AT4G20080, AT4G20290, AT4G20690, AT4G20760, AT4G21065, AT4G21140, AT4G21310, AT4G21660, AT4G21770, AT4G21780, AT4G21820, AT4G22240,
AT4G22350, AT4G22400, AT4G22470, AT4G22720, AT4G23103, AT4G23330, AT4G23500, AT4G23540, AT4G24175, AT4G24231, AT4G24320, AT4G24840, AT4G24880, AT4G25070, AT4G25386, AT4G25410, AT4G25890, AT4G25900, AT4G26310, AT4G26600, AT4G26860, AT4G26870, AT4G27350, AT4G27530, AT4G27652,
AT4G27870, AT4G27875, AT4G28020, AT4G28025, AT4G28180, AT4G28200, AT4G28260, AT4G28290, AT4G28430, AT4G28990, AT4G29030, AT4G29250, AT4G29310, AT4G29410, AT4G29415, AT4G29560, AT4G30097, AT4G30100, AT4G30150, AT4G30250, AT4G30390, AT4G31000, AT4G31010, AT4G31150, AT4G31420,
AT4G31430, AT4G31980, AT4G32250, AT4G33060, AT4G33355, AT4G33370, AT4G33467, AT4G33930, AT4G33940, AT4G34265, AT4G34290, AT4G34310, AT4G34320, AT4G34360, AT4G34690, AT4G34840, AT4G34910, AT4G35320, AT4G35335, AT4G35380, AT4G35725, AT4G35730, AT4G36750, AT4G36808, AT4G37280,
AT4G37380, AT4G37660, AT4G38030, AT4G38040, AT4G38090, AT4G38092, AT4G38120, AT4G38140, AT4G38552, AT4G38560, AT4G38670, AT4G38820, AT4G38825, AT4G39050, AT4G39240, AT4G39404, AT4G39570, AT4G39590, AT4G39700, AT4G39795, AT4G39930, AT4G39986, AT5G01170, AT5G01175, AT5G01320,
AT5G01670, AT5G01710, AT5G01712, AT5G01780, AT5G01880, AT5G01881, AT5G01910, AT5G02060, AT5G02090, AT5G02570, AT5G02615, AT5G02815, AT5G02870, AT5G02960, AT5G03100, AT5G03345, AT5G03350, AT5G03460, AT5G03660, AT5G03930, AT5G04000, AT5G04047, AT5G04050, AT5G04160, AT5G04170,
AT5G04420, AT5G04500, AT5G04610, AT5G04710, AT5G04885, AT5G05240, AT5G05330, AT5G05370, AT5G05480, AT5G05510, AT5G05520, AT5G05550, AT5G05710, AT5G06110, AT5G06120, AT5G06180, AT5G06210, AT5G06280, AT5G07650, AT5G08090, AT5G08415, AT5G08420, AT5G08540, AT5G08650, AT5G08660,
AT5G08720, AT5G08770, AT5G08780, AT5G09380, AT5G09390, AT5G09540, AT5G09560, AT5G09655, AT5G10060, AT5G10130, AT5G10625, AT5G10650, AT5G10700, AT5G10710, AT5G10920, AT5G11000, AT5G11230, AT5G11310, AT5G11620, AT5G11880, AT5G11980, AT5G12010, AT5G13340, AT5G13350, AT5G13720,
AT5G13830, AT5G14011, AT5G14050, AT5G14230, AT5G14440, AT5G14450, AT5G14720, AT5G14790, AT5G14850, AT5G14860, AT5G14970, AT5G15070, AT5G16235, AT5G16285, AT5G16286, AT5G16340, AT5G16375, AT5G16860, AT5G17070, AT5G17165, AT5G17262, AT5G17560, AT5G17630, AT5G17660, AT5G17670,
AT5G18180, AT5G18190, AT5G18200, AT5G18210, AT5G18525, AT5G18780, AT5G18790, AT5G18800, AT5G19025, AT5G19050, AT5G19110, AT5G19300, AT5G19370, AT5G19570, AT5G19900, AT5G19930, AT5G19940, AT5G19960, AT5G20060, AT5G20110, AT5G20370, AT5G20430, AT5G20580, AT5G20660, AT5G20740,
AT5G20890, AT5G21020, AT5G21960, AT5G21970, AT5G22140, AT5G22150, AT5G22190, AT5G22340, AT5G22620, AT5G22870, AT5G23250, AT5G24000, AT5G24350, AT5G24460, AT5G24480, AT5G24490, AT5G24500, AT5G24570, AT5G24690, AT5G25070, AT5G25080, AT5G25440, AT5G25450, AT5G25550, AT5G25800,
AT5G25990, AT5G26180, AT5G26330, AT5G26830, AT5G26840, AT5G27330, AT5G27340, AT5G27370, AT5G27390, AT5G27400, AT5G27410, AT5G27510, AT5G27860, AT5G27980, AT5G27990, AT5G28040, AT5G28615, AT5G32470, AT5G34829, AT5G35930, AT5G37050, AT5G37667, AT5G38212, AT5G38370, AT5G38670,
AT5G38720, AT5G38730, AT5G38980, AT5G38990, AT5G39020, AT5G39535, AT5G40190, AT5G40645, AT5G40660, AT5G40670, AT5G40720, AT5G40847, AT5G40860, AT5G41750, AT5G41760, AT5G41940, AT5G41980, AT5G42420, AT5G42500, AT5G42510, AT5G42765, AT5G42770, AT5G43245, AT5G43420, AT5G43590,
AT5G43960, AT5G44230, AT5G44450, AT5G44520, AT5G44540, AT5G44760, AT5G45200, AT5G45700, AT5G45910, AT5G46380, AT5G46390, AT5G46430, AT5G46730, AT5G47030, AT5G47090, AT5G47690, AT5G48040, AT5G48530, AT5G48590, AT5G48710, AT5G49138, AT5G49430, AT5G49435, AT5G49555, AT5G49560,
AT5G49840, AT5G50780, AT5G50840, AT5G50860, AT5G51110, AT5G51380, AT5G51560, AT5G51770, AT5G51900, AT5G51920, AT5G51980, AT5G52070, AT5G52380, AT5G53080, AT5G53260, AT5G53440, AT5G53570, AT5G53800, AT5G53850, AT5G53895, AT5G54100, AT5G54870, AT5G54970, AT5G55040, AT5G55060,
AT5G55100, AT5G55210, AT5G55220, AT5G55505, AT5G55508, AT5G55580, AT5G55600, AT5G55610, AT5G55670, AT5G55855, AT5G56140, AT5G56400, AT5G56520, AT5G56670, AT5G57370, AT5G57410, AT5G57510, AT5G57535, AT5G57890, AT5G58150, AT5G58160, AT5G58210, AT5G58450, AT5G58480, AT5G58530,
AT5G58980, AT5G58990, AT5G59060, AT5G59070, AT5G59770, AT5G59850, AT5G59940, AT5G59945, AT5G59960, AT5G59970, AT5G60030, AT5G60460, AT5G60548, AT5G60590, AT5G60840, AT5G60963, AT5G60964, AT5G61180, AT5G61412, AT5G61490, AT5G61495, AT5G61865, AT5G62080, AT5G62200, AT5G62370,
AT5G62650, AT5G62930, AT5G63080, AT5G63085, AT5G63380, AT5G63480, AT5G63690, AT5G64090, AT5G64170, AT5G64180, AT5G64320, AT5G64540, AT5G64541, AT5G64640, AT5G64710, AT5G64730, AT5G65120, AT5G65180, AT5G65360, AT5G65400, AT5G65445, AT5G65560, AT5G65570, AT5G65615, AT5G66080,
AT5G66090, AT5G66240, AT5G66260, AT5G66840, AT5G66860, AT5G67010, AT5G67020, AT5G67090, AT5G67170, AT5G67220, AT5G67290, AT5G67411, AT5G67430, AtCaN2, AtCDC48C, ATCHX8, ATE1, ATERDJ3A, ATH9, ATL63, ATPC2, ATPQ, ATRER1C1, ATRPAC42, ATS2,
AtS40-3, ATSMC2, ATSTE14B, ATSUV3, ATVPS33, ATXR2, ATZW10, AUG7, AVA-P2, AVA-P4, B73, BARD1, BBX10, BBX16, BBX21, BCDH BETA1, BET10, BETA-OHASE 1, BGAL14, BGLU19, BGLU46, BIM2, BIO2, BIOF, BLOS1,
BON2, BPS2, BRCA2(IV), BSK1, BSK9, BT1, BXL1, bZIP16, BZIP25, BZO2H1, c-NAD-MDH1, CAK1AT, CAK4, CalS7, Cand7, CAP1, CAT5, CAT7, CAX2, CBL3, CBSX4, CCD7, CCR1, CCS, CDC48C,
CDKC2, CFIM-25, CFM2, CHR40, CHR42, CIB22, CIL, CINV1, CIPK18, CIPK26, CIPK7, CKA2, CKA3, CKB1, CKX7, CLC-E, CLE14, CLE40, CLH1, CLPB3, CLPP6, CLUB, CLV1, CMT2, CNGC18,
COAD, COL5, CPB, CPD, CPK16, CPK21, CPNIFS, CPSF73-II, cPT1, cPT4, CRCK2, CRK24, CRK26, CRR4, CRY3, CSD2, CSLB01, CSP3, CSP41A, CSR1, CTF18, CUE1, CXIP4, CYP38, CYP709B2,
CYP71B21, CYP71B9, CYP79F2, CYP89A2, CYP97B3, CYP98A3, CYP98A9, CYSB, DAA1, DAU2, DBR1, DCAF1, DDB2, DEAR2, DEG15, DEG9, DEL1, DER2.1, DFO, DGD1, DGS1, DHAR3, DHNAT2, DHS1, DI21,
DIN11, DL1D, DRB4, DREB2B, DRNL, DRS1, DTX35, DYW1, E1 ALPHA, E2F3, EC1.5, EDA10, EDA16, EDA4, EDA9, EIF2, EIF4B1, eIFiso4G2, ELC, ELF7, ELF9, ELO3, emb1473, emb1796, EMB1873,
EMB1923, EMB2219, EMB2369, EMB2421, EMB2654, EMB2730, emb2737, EMB2771, EMB3103, EMB3143, EMB93, ENO1, ENODL16, ENODL17, ENODL18, ENODL19, ENODL2, ENODL7, EPC1, EPS1, ERF-1, ERF10, ERF11, ERF71, ERF9,
ERL1, ERL2, ERS1, ETFBETA, EXL2, EXO70B2, EXO84B, EXP3, EXPA13, EXPA9, EYE, FAD5, FADA, FAS2, FBA4, FBH2, FBS4, FD1, FDM1, Fes1C, FEZ, FH4, FHIT, FHY1, FIP1,
FKBP15-2, FLA17, FLU, FOLT1, FRI, FRL2, FRO3, FRS2, FTRA1, FTRA2, FtsHi1, FZR3, GA3OX4, GAD2, GAF1, GAMMA-TIP, GAPCP-2, GATA3, GAUT3, GCH, GCL2, GCN2, GDI, GDPD5, GEA6,
GEK1, GEM, GFA2, GG1, GIF3, GIK, GILP, GLCAK, GlcNAc1pUT1, GLDH, GLDP2, GLIP6, GLT1, GLY1, GLYI4, GPAT6, GPAT7, GPP1, GRF6, GRIK2, GS1, GSL1, GSTF10, GSTU12, GSTU13,
GTE8, GUN4, HA5, HAG1, HAP6, HB-1, HB-7, HB26, HBP5, HBT, HD1, HDR, HDT4, HEB1, HEMC, HEN2, HHP3, HIT1, HIT3, HK5, HKL1, HKL3, HLS1, HMA5, HMGB4,
HOS15, HP6, HRD, HRS1, HSA32, HSF1, HSFA1E, HSFB4, HSI2, HSP1, HTR11, HVA22K, HXK2, HXK3, IAA7, IAR4, ICK1, ICK3, ILP1, IM, IMD1, IMD2, IMD3, IMPL1, IMS1,
INDH, IPK2a, IPP2, IQD22, IQD27, IQD5, IRX14-L, ISPF, J20, JMJ14, KAT3, KDTA, KOB1, KRP2, KRP6, KT5, LACS6, LARP6a, LARP6c, LBD11, LBD4, LCBK2, LEJ2, LEW3, LFR,
Lhca6, LHCB4.2, LHCB6, LHT7, LOH1, LON3, LPA3, LPPbeta, LRX3, LSF1, LSM1B, LSP1, LST8-1, LSU1, LSU2, LSU3, LTP, LTPG1, LUL3, LUL4, MAA3, MAB1, MAC5A, MAP1B, MAP1D,
MAP2A, MAP70-2, MAPKKK15, MAPKKK17, MAPKKK18, MBD4, MBD8, MBF1A, MBF1C, MC1, MCM5, MCM8, MED22B, MEE12, MEE31, MEE32, MEF19, MENG, MGP2, MGP3, MGT4, MIF3, MIR172b, MIR447a, MIR777,
MIR845a, MIR848, MIR864, MIRO2, MKK5, MKP2, MLO13, MORF1, MORF6, MOS6, MRB1, MRH2, MRL1, MRL7, MRPL11, MS5, MSH6, MSH7, MSL6, MSRB3, mtLPD1, MTM2, MTO2, MTP11, MTR4,
MVD1, MYB119, MYB120, MYB25, MYBC1, MYC3, NAC004, NAC015, NAC032, NAC070, NAC086, NAC089, NACA3, NAF1, NAGS2, NAM, NAP12, NAP7, NBP35, NCED3, NDL1, NDL3, NDP1, NDPK2, NEK3,
NET3A, NF-YA6, NF-YB11, NF-YC1, NF-YC4, NF-YC7, NFD6, NFU2, NHL25, NHL3, NHX5, NHX6, NIA1, NIC2, NIG, NIR1, NOF1, NOXY2, NOXY38, NPX1, NRAMP1, NRAMP3, NRPA2, NRPB7, NRPC1,
NRPD2A, NS1, NSL1, NTMC2T5.1, NTRA, NTRB, NTRC, NTT, NUDT21, NUDT7, NUDX25, NUP1, OEP6, OFP12, OGG1, OLEO1, OMR1, OPT4, ORC6, ORG1, ORP1A, ORS1, OSM34, OTC, OTP43,
OTP85, OVA6, P5CS1, PAB2, PAB7, PAD1, PAD2, PAKRP1, PAL2, PAM68, PAP23, PAP9, PBD2, PCN, PCR1, PDC2, PDC3, PDCB5, pde191, PDE312, PDE320, PDE331, PDIL1-3, PDIL5-1, PDLP7,
PDS1, PDV1, PEP, PERK14, PERK3, PEX13, PEX19-2, PEX5, PFC1, PFK2, PFN2, PGL34, PGM, PGP1, PHB3, PHB4, PHOS32, PHOT2, Phox4, PHT3;1, PHT3;3, PI-4KBETA2, PID2, PIF3, PIN1,
PIP1;5, PIPK10, PIPK11, PIRL2, PK1, PLA-I{beta]2, PLDBETA1, PLDP2, PLIM2c, PLL3, PLP3b, PLS, PME2, PME3, PME38, PNC1, PNM1, PnsB1, PP2-A1, PP2-A15, PP2-B1, PP2-B10, PP2-B11, PP2A-2, PPa6,
PQL3, PRA1.B1, PRA1.E, PRA1.F1, PRA1.H, PRF1, PRF3, PRF5, PRHA, PRMT10, PRMT3, PRP39, PRR7, PRS3, PSAD-1, PSAD-2, PSAH-1, PSAH2, PSAT1, PSB27, PSBR, PTAC6, PTB1, PTP1, PTR1,
PUB24, PUM1, PUM13, PWP2, PYL13, PYL7, PYRB, QUA1, RAB18, RAB1C, RABA1g, RABA2b, RABA4B, RABH1c, RAD23B, RAD23C, RAD51C, RAD54, RALFL25, RAP2.9, RAPTOR1, RARE1, RBL1, RBL10, RBL3,
RBP45A, RDM1, RECA1, RFC3, RFNR1, RH36, RHA3A, RHA3B, RHB1A, RIBA2, RIE1, RIN1, RLK902, RLP16, RLP34, RLP45, ROPGEF12, ROS3, RPA2, RPE, RPL23AA, RPL3B, RPS2, RPSAb, RPT4A,
RPT6A, RRP41, RS2Z32, RS31a, RSR4, RSW10, RTFL15, RUG3, RUS1, SAMBA, SAP, SAR1, SARA1A, SCL8, SCO1, SCO2, SD3, SDH2-1, SDH2-2, SDH4, SDN2, SEC15B, SECE1, SEF, SFC,
SGR9, SHH2, SHW1, SIB1, SIGF, SIP1, SIP2, SIR, SIRANBP, SIRB, SK13, SK20, SK21, SKdZeta, SKIP2, SKIP4, SKOR, SKS2, sks5, SLP1, SMT1, SMT3, SNF7.1, SNOR37-2, SNRK2.1,
SNRK2.4, SOS5, SOUL-1, SOX, SP1L4, SPDS2, SPL2, SPPL5, SQE2, SQE3, SR34b, SRC2, SRO2, SRS2, STE1, STL2P, STN8, STP11, STT3A, STY8, SUC5, SUC9, SULA, SULTR3;1, SUS2,
SUVH3, SUVR4, SYN1, SYNC1, SYNC3, SYP122, TAF11b, TAF15b, TAF4B, TAFII21, TAP38, TAPX, TAS1C, TAT3, TBL11, TBL45, TCH3, TEL2, TERT, TET12, TET13, TEX1, TH1, THM1, Tic20-I,
Tic20-II, TIC55-II, TIF3H1, TIL1, TIM, TIM23-1, TIM23-2, TIM44-1, TIM9, TIP2, TLP11, TLP2, TMM, TMN1, TMN7, TOC159, TOM22-V, TOM3, TOM40, TOPII, TPS11, TRM10, TRM25, TRN1, TRO,
TRS120, TRX z, TRXF1, TT5, TTG1, U11/U12-31K, UBA1A, UBC32, UBC37, UBP17, UBP2, UBP7, UCC3, UCP3, UDG4, UGT78D2, UGT85A5, UGT85A7, UMAMIT1, UMAMIT43-psi, UMAMIT9, UNE18, UPL1, UTR1, VAT1,
VFB1, VFB3, VIK, VIP3, VIP4, VPS35C, WEE1, WIN1, WIP3, WOX1, WPP2, WRKY24, WRKY26, WRKY27, WRKY35, WRKY38, WRKY58, WTF1, XDH2, XIA, XIC, XID, XIF, XT1, XTH12,
XTH13, XTH24, XTH8, XW6, XXT3, XXT4, Y14, YLMG2, YLS8, ZAT7, ZCF125, ZEU1, ZF3, ZFP5, ZFP8, ZIP3

Family: AP2EREBP
Product: ethylene responsive element binding factor 4
GEO sample: GSM1925102
